Transcription factor: ZNF708 (zinc finger protein 708)
Species: Homo sapiens
Database: ChEA3 tissue library, colon
Content: genes co-expressed with the factor in samples of this tissue

Co-expressed genes (300):
ZNF100, ZNF280D, GDAP2, CARF, SHPRH, SMAD2, THADA, ZNF678, CEP43, ZNF519, ABHD18, TRPM7, HLA-L, ZNF546, HERC4, CA5B, RP11-226E21.4, PIAS2, MCM9, AFG2A, MCPH1, ZNF675, ZNF431, RP11-124L9.2, PPIP5K2,
ASB3, MRPL42, AGO3, ZNF43, DPH6, LRIG2, PCNX2, C9orf85, CCDC171, PCNX4, ZNF814, GOSR1, POU5F2, ATP9B, YAF2, NPAT, ODF2L, LRRC74B, TEX9, TBC1D32, DLEU1, ZNF611, POC1B, ZNF714, EYS,
ZNF527, ZNF562, SCAI, ZNF273, ZNF268, ORC4, TMEM212, SENP7, SENP5, SCYL3, MAB21L3, FSIP2, RSPH3, TCTN1, L3MBTL1, ZNF788P, CENPC, CSPG4P12, TMEM182, WTIP, FRK, ATP1A4, PIK3C3, TYW5, LINC02210,
RP11-24B13.2, SFT2D2, HELB, MPV17L, ZNF765, THAP6, MMS22L, ZNF430, RPAP2, CFAP54, NUBPL, KIAA1328, MIPOL1, N4BP2L2, LRRC28, CYSLTR1, FBXO22, LRCH3, GPR82, ARSG, AL023806.1, TCF23, ZBTB37, DZANK1, ZC3H8,
DDHD1, ZNF619, CCDC125, MORC4, BRWD1, KCNB1, CFLAR, GOLGA8R, MTO1, ANKRD36B, MDM4, ZNF8, REDIC1, KPNA5, ZNF429, ZNF780B, ICA1L, CFAP68, ARID1B, ZNF670-ZNF695, RP11-646I6.3, ZNF891, ARIH1, PLEKHA5, NRDE2,
ADAMTSL3, ZSCAN30, PUS7L, OLA1P3, VPS13B, MBD5, TMEM266, SCAND2P, PRDM5, PXMP4, FAM241A, ZNF426, INTS6, ZNF26, RP11-10O17.1, NKAP, UGGT2, METTL8, TSLIG3C, NEDD4, SCLT1, ZFP14, WDPCP, NME7, SPP2,
COA1, TMEM45A, NMNAT1, CTC-281F24.3, CFAP107, RP11-47I22.4, MORN3, FAM228B, ZNF677, INTU, ATM, ZNF470, PGBD4, ZNF557, KIAA0825, FBXL20, ZDHHC15, FTO, ZNF791, SOD2, MLANA, RP5-1198O20.5, TVP23C, HTN3, SSTR2,
NANOG, ESR2, FAM227A, ZNF85, KLHL33, TSSC2, NEK5, KYNU, RPS6KA5, GYG2P1, ZNF37BP, SLFN12L, RP11-307A17.2, PXYLP1, ASTN2, DCLRE1C, SRGAP1, RP11-9J18.1, QTMAN, XRCC2, ZNF329, ZNF333, SFXN2, CLN5, ICE2,
KAT7, BAZ2B, SLC60A2, ZNF850, ZNF419, TOGARAM2, USP8, CTD-2521M24.4, ZNF766, SULT1B1, CCDC66, ZNF107, RP11-390M11.1, TET2, RILPL2, CXorf38, ZNF506, STK33, RP11-124L9.1, ZNF37A, CCDC144BP, TRAPPC2, RPGRIP1L, MARCHF1, ZNF283,
ZNF738, CRLF3, FAM221A, DNAH7, TMC2, DNAJC10, GLB1L3, RP11-386I23.1, ATP6V0A2, AC156455.2, AC004813.1, ERV3-1, PPM1K, MACROD2, PFN1P2, ZNF70, ZNF383, ZBTB8A, CACNA1A, KCNC4, ZNF713, ZNF445, AC017081.1, AC017081.3, ZNG1E,
LRTOMT, PKD1L2, CRPPA, DMAC2L, ZNF667, RP11-169L17.3, STK3, TMEM105, ZNF549, KCNG4, MTBP, RP11-749H20.3, UNC80, DNAAF1, SLC35E3, HYCC2, RBM22P2, DNAH6, ABCA13, RABGAP1L, CCDC122, SPATA17, TERB1, POLR2J3, CCDC144A,
HYPK, ZBTB8B, ZC3H6, EFCAB6, ZNF264, DENND2C, TRIM13, LRP2BP, TRAPPC5, WDR31, LDHAL6CP, YWHAQP5, KLRD1, TMEM116, AP4S1, LCLAT1, MCF2L2, HTN1, EFCAB3, CTD-2311M21.2, NPFFR1, PHC3, CHST12, RAD51D, ZNF726
